microRNA set: GGUCGGG
Species: Gallus gallus
Database: miEAA, miRBase Seed family mature

microRNAs (1):
- gga-miR-12255-5p
